POU2F2 (POU class 2 homeobox 2)
Homo sapiens, ChEA3 tissue library, liver

Content: genes co-expressed with the factor in samples of this tissue

Co-expressed genes (300):
EVI2B, MNDA, LST1, CD37, CD300LF, GPSM3, FYB1, PLEKHO1, FCN1, PTAFR, SIRPB1, BCL2A1, JAK3, RAP2B, GMFG, RUBCNL, EVI2A, C19orf38, CMTM1, ELK3, NEXN, CD79A, FCGR3B, PILRA, VSTM1,
SELL, CD52, FLI1, NCF2, CMTM2, STX11, GGTA1P, CD27, NCF1C, CARD16, LRRC25, AIF1, CLEC12A, CPNE5, RFLNB, PHACTR1, CCR7, FERMT3, CALHM5, CLEC4A, HVCN1, ZNF438, MS4A1, LMOD3, RGS18,
WIPF1, AC011380.8, HCK, APOBEC3A, SIRPD, PROK2, PADI4, OST4, PEAR1, ORAI2, CD300E, RD3L, RP11-44F14.1, GNG11, CASP1, DSE, MEIS1, MCEMP1, P2RY12, RSU1, NIFKP3, OXTR, CD84, PVALB, SH3BGRL,
PPP1R18, RGS10, CXCR2, WHAMMP2, ANKDD1B, RNF24, CKLF-CMTM1, FAM30C, GLYATL2, MOB3C, NCF4, TBXAS1, MLH3, MED12L, PIP4K2A, DAB2, NAT8B, FXYD5, NT5C3A, TLK1, YPEL5, TMEM50A, ZNF365, P2RX1, ATL1,
KIF28P, TREML3P, PCDHGA10, AP1S2, MAX, TAOK3, ENKUR, AGBL5, KLHL6, POU2AF1, LRP12, EHD3, RASGRP4, TRBV7-2, CAVIN2, CCL5, CLEC4E, C1orf162, BANK1, KCNA3, OVOS2P, MILR1, SMIM3, TNFRSF17, PTPN12,
SRSF6, PIK3CG, GUCY1B1, PTPN18, TRAPPC3L, SKAP2, SNN, CLUHP8, FPR1, DAPP1, ACRBP, RASA3, GP1BA, PIP4P2, TRAV39, PDE6H, KRT26, BTN3A2, MAP3K7CL, TMEM40, TRAV7, PXT1, ANGPT1, RP11-293B20.2, LIMS1,
TM6SF1, SEPTIN5, CD300LB, TMEM140, TRAV8-1, RP3-520B18.1, SLC9A9, RAB31, MCTP1, RP11-114H7.2, PSMB11, PTGS1, S100Z, AKIRIN2, DOK1, HIGD1AP5, GP9, FAM81B, EAF2, RPL23AP56, AKAP19, LGALS12, INKA1, MEI1, ARL6IP5,
HSPB3, TLR5, MFSD1, GNG8, PF4, PTCRA, RARRES2P5, SEMA4A, CXCR2P1, ARHGDIB, RP11-569D9.5, NANOGP8, PADI2, FGD2, GAPT, NT5C3AP1, CTD-2267D19.7, CYTH4, PLEKHO2, IL25, DNM3, DDX11L16, FOLR3, PPBPP2, E2F6P4,
C12orf76, SLC8A3, FRMD3, TRBV7-5, CLEC4D, CMAHP, JAM3, LAT, TUBB1, CARD19, SUMO1P1, GP1BB, PTPRE, TUBA8, CD226, BEND2, RP3-340H11.2, TRBV7-4, LY86, MBNL1, SCN1B, TMEM91, TRAC, CFAP161, DYTN,
CD86, STON2, PRR29, CATSPER1, SCFD2, SVIP, PLEK, CNST, ITGB3, S100A12, MEF2C, MPIG6B, P2RY13, RP11-963H1.1, LOXL3, LCP2, TIPE2, MSRB3, RP11-444B24.2, UQCRHP3, GRAP2, RP11-744K17.8, TPT1P4, BPIFB3, FOXP1,
ANKRD55, RP11-628J14.1, C16orf54, OR4D7P, MARCKSL1P2, STMP1, TRGVB, GRM6, ESAM, ZNF619P1, RP11-1180F24.1, VCL, DCSTAMP, SMIM5, TASL, SPNS3, WHAMMP3, NCF1, DDX11L1, ACE3P, CTD-2509G16.1, PSTPIP2, CTD-2007F2.1, OR7E18P, SERBP1P2,
RP1-172B20.6, RP11-449J3.3, BUB3P1, RP11-220H4.2, TRIM60P16, RAB9AP4, AC006509.7, HSPE1P14, IRAG2, RP11-412B14.2, DEFB106A, NTAN1P3, NTF6G, OR5BD1P, GS1-466O4.2, RP11-334E6.2, RP11-1072C15.7, RP11-405F3.2, APOBEC3D, PES1P2, H2AC6, OR7G3, XXBAC-BPG118E17.10, AL356053.1, CD300C
